# Transposition of the great arteries

Organism: Homo sapiens
Source: Enrichr library Rare Diseases GeneRIF ARCHS4 Predictions
Set type: genes associated with a disease
Resource: https://www.ncbi.nlm.nih.gov/gene/about-generif

Genes (200):
A2M, ABL1, ACIN1, ACSS3, ACTN2, ADCY5, ADCY6, AFF4, AGT, AHSG, ALB, ALDH4A1, ALPK2, AMBP, ANKRD1, ANKRD52, AP3D1, APLP2, APOA2, APOB, APOH, APP, ARHGAP35, ARHGEF10L, ARHGEF11,
ARHGEF17, ASGR1, ASGR2, ATN1, ATP2A2, ATRN, BAG6, BCAR1, BOK, BPNT2, C2, C2orf72, C3, C4A, C5, CD81, CDC42BPB, CDC42EP1, CFI, CGNL1, CHPF, CIC, CKAP4, CLIC4, COL18A1,
COL27A1, COL4A2, COL5A2, CTIF, DAB2IP, DAG1, DKK3, DUSP9, DVL3, EFEMP2, EPAS1, EPB41L2, ERF, EXOC6B, F2, F5, FAM168B, FERMT2, FGL1, FHOD3, FKBP10, FN1, FNDC3B, FRAS1, FSTL1,
FZD4, GATA4, GATA6, GLUD1, GPC1, GPR107, GPT2, GTF3C1, H6PD, HDLBP, HEG1, HS6ST1, HSPB7, IGF2, IGFBP1, ITGA7, ITIH2, ITIH3, JCAD, KANK2, KIF13A, KIF1C, LAMA2, LAMB1, LAMB2,
LAMC1, LRP1, LRP5, MAP4, MAP4K4, MEGF8, MFN2, MMP15, MPRIP, MRC2, MST1, MST1P2, MTSS2, MXRA7, MYBPC3, MYH6, MYL4, MYL7, MYL9, MYOCD, MYOM1, NACC2, NAV2, NDST1, NEBL,
NFE2L1, NID1, NID2, NOMO1, NOMO2, OBSL1, PAH, PALM2AKAP2, PLCG1, PLOD1, POPDC2, POR, PRKACA, PROC, PRODH2, PRRC2B, PTK7, PTPN21, PTPRK, PTPRM, PTPRS, PXDC1, RAB11FIP5, RELN, RHOB,
RP11-415I12.2, RP11-958N24.1, RRBP1, RYR2, SCN5A, SEC23A, SELENON, SEMA4G, SERPINA11, SERPINA5, SERPINA7, SERPIND1, SERPINF1, SERPINF2, SERPINH1, SH3BP4, SH3PXD2A, SKI, SLC12A4, SLC38A3, SLC39A14, SLC39A7, SLC41A1, SMARCA1, SMLR1,
SNTA1, SNX33, SORT1, SPTAN1, SPTBN1, TAOK2, TEAD1, TIMP2, TM9SF4, TMEM63B, TNS1, TNS2, TOM1L2, TRAM2, TRIO, TSPAN9, TTYH3, UBFD1, UBR4, UGT2B10, UNC45B, WWC2, ZBTB47, ZC3H7B, ZCCHC24
